Organism: Homo sapiens
Source: KEA3, The Kinase Library library
Content: substrates predicted from peptide-array kinase motifs

Predicted substrates (70):
AMER1, ARHGAP33, ARHGEF10L, ARHGEF15, ARHGEF4, AXL, BCAR1, CD200R1, CD226, CD79A, CHERP, CSNK2A1, CSRP1, CSRP2, DAPP1, DOK1, EIF4A3, EPB41, EPB41L2, EPHA7, EPPK1, ERBB3, FCRL3, FERMT3, FHIT,
FRK, FYB1, FYB2, GAB1, GIT1, GPR19, GUCY1B1, KAT2A, LNPEP, LSM14B, LYN, MET, MFAP1, MLEC, MYO1G, NECTIN2, NFYA, OCLN, PCYOX1, PDGFRB, PIK3R2, PKP4, PLCG2, PRAG1, PTPN6,
RRM1, SCAF8, SF3B2, SIPA1L1, SKAP1, SKAP2, SRCIN1, SRSF9, SYNE2, TAMALIN, TJP2, TLR4, TP53BP2, U2SURP, UBE2E1, UBE2E2, UBE2E3, VAV1, VAV2, VAV3

Kinase: TXK (TXK tyrosine kinase)
